GO term: transcription elongation-coupled chromatin remodeling
Species: Saccharomyces cerevisiae S288C
Database: Gene Ontology annotations
Description: A chromatin remodeling process that reestablishes the chromatin structure following the passage of RNA polymerase II during transcription elongation, thus preventing cryptic transcription initiation.
Identifier: GO:0140673
Synonyms: co-transcriptional chromatin reassembly; euchromatin maintenance during transcription elongation; maintenance of chromatin integrity during transcription elongation by RNAPII; maintenance of transcriptionally active chromatin during transcription elongation; transcription elongation coupled chromatin remodeling; transcriptional elongation-coupled chromatin remodeling
Parent terms: is a chromatin remodeling; part of transcription elongation by RNA polymerase II
Aspect: biological process
Evidence codes: IBA biological aspect of ancestor; IEA electronic annotation; IGI genetic interaction

Genes annotated directly (5):
- HIR2 (Hir2p): involved in, IGI with SPT2 PMID:16449659
- SPT16 (chromatin-remodeling protein SPT16): involved in, IBA
- SPT2 (Spt2p): involved in, IGI with PAF1 PMID:16449659; IGI with ELF1 PMID:16449659; IGI with SPT16 PMID:16449659; IGI with SPT4 PMID:16449659; 4 more
- SPT4 (transcription elongation factor SPT4): involved in, IEA
- SPT6 (chromatin-remodeling histone chaperone SPT6): involved in, IEA
